Organism: Rattus norvegicus
Source: Gene Ontology annotations
Aspect: molecular function
Evidence codes: IBA biological aspect of ancestor; IEA electronic annotation; ISO sequence orthology; ISS sequence or structural similarity

Genes annotated directly (1):
- Ptpmt1 (protein tyrosine phosphatase, mitochondrial 1): enables, IEA; ISS; IBA; ISO

GO term: phosphatidylglycerophosphatase activity
Catalysis of the reaction: phosphatidylglycerophosphate + H2O = phosphatidylglycerol + phosphate.
Identifier: GO:0008962
Parent terms: is a phosphatase activity
